# fungal-type cell wall biogenesis (GO:0009272)

Organism: Saccharomyces cerevisiae
Source: YeastEnrichr library GO Biological Process 2018
Set type: genes annotated to a Gene Ontology biological process

Genes (15):
- FLC2 (flavin adenine dinucleotide transporter FLC2)
- CWH41 (mannosyl-oligosaccharide glucosidase)
- YOR365C (putative flavin adenine dinucleotide transporter)
- SNF1 (AMP-activated serine/threonine-protein kinase catalytic subunit SNF1)
- ROT1 (Rot1p)
- RIM21 (Rim21p)
- RPI1 (Rpi1p)
- FLC1 (flavin adenine dinucleotide transporter)
- FLC3 (putative flavin adenine dinucleotide transporter)
- DCW1 (putative mannan endo-1,6-alpha-mannosidase)
- UTH1 (SUN family protein UTH1)
- RIM101 (alkaline-responsive transcriptional regulator RIM101)
- DFG5 (putative mannan endo-1,6-alpha-mannosidase)
- SLT2 (mitogen-activated serine/threonine-protein kinase SLT2)
- BIG1 (Big1p)
